nuclear pre-replicative complex (GO:0005656)
Saccharomyces cerevisiae, YeastEnrichr library GO Cellular Component 2018

Set type: genes annotated to a Gene Ontology cellular component

Genes (17):
CDC45, CDC6, IPI3, MCM2, MCM3, MCM4, MCM5, MCM6, MCM7, NOC3, ORC1, ORC2, ORC3, ORC4, ORC5, ORC6, TAH11
